RUNX1 (RUNX family transcription factor 1)
Homo sapiens, TransmiR v3, ChIP-seq

Level 1: binding at a predicted promoter (482):
hsa-let-7a-3, hsa-let-7b, hsa-mir-1-1, hsa-mir-10392, hsa-mir-10393, hsa-mir-10394, hsa-mir-10395, hsa-mir-10396a, hsa-mir-10396b, hsa-mir-10397, hsa-mir-10398, hsa-mir-10399, hsa-mir-10400, hsa-mir-10401, hsa-mir-10522, hsa-mir-10523, hsa-mir-10525, hsa-mir-10526, hsa-mir-10527, hsa-mir-10a, hsa-mir-11399, hsa-mir-11400, hsa-mir-11401, hsa-mir-1179, hsa-mir-1184-1,
hsa-mir-1184-2, hsa-mir-1184-3, hsa-mir-1193, hsa-mir-1197, hsa-mir-1199, hsa-mir-1205, hsa-mir-1206, hsa-mir-1207, hsa-mir-1208, hsa-mir-12114, hsa-mir-12115, hsa-mir-12116, hsa-mir-12117, hsa-mir-12119, hsa-mir-12122, hsa-mir-12124, hsa-mir-12125, hsa-mir-12127, hsa-mir-12128, hsa-mir-12129, hsa-mir-12130, hsa-mir-12132, hsa-mir-12133, hsa-mir-12135, hsa-mir-12136,
hsa-mir-1225, hsa-mir-1234, hsa-mir-124-1, hsa-mir-124-3, hsa-mir-1244-2, hsa-mir-1255b-1, hsa-mir-1256, hsa-mir-125b-1, hsa-mir-126, hsa-mir-1260a, hsa-mir-1260b, hsa-mir-1264, hsa-mir-1271, hsa-mir-128-2, hsa-mir-1285-2, hsa-mir-1286, hsa-mir-1289-2, hsa-mir-129-1, hsa-mir-129-2, hsa-mir-1297, hsa-mir-1298, hsa-mir-1301, hsa-mir-1302-10, hsa-mir-1302-2, hsa-mir-1302-3,
hsa-mir-1302-8, hsa-mir-1302-9, hsa-mir-1305, hsa-mir-130a, hsa-mir-132, hsa-mir-133a-2, hsa-mir-135a-1, hsa-mir-137, hsa-mir-138-2, hsa-mir-139, hsa-mir-141, hsa-mir-144, hsa-mir-1469, hsa-mir-146b, hsa-mir-1470, hsa-mir-153-1, hsa-mir-1538, hsa-mir-15b, hsa-mir-16-2, hsa-mir-181a-2, hsa-mir-181b-2, hsa-mir-181c, hsa-mir-181d, hsa-mir-182, hsa-mir-1827,
hsa-mir-1843, hsa-mir-190a, hsa-mir-1911, hsa-mir-1912, hsa-mir-1915, hsa-mir-194-1, hsa-mir-195, hsa-mir-196a-1, hsa-mir-197, hsa-mir-1972-1, hsa-mir-1972-2, hsa-mir-199a-1, hsa-mir-200c, hsa-mir-204, hsa-mir-211, hsa-mir-2114, hsa-mir-2115, hsa-mir-212, hsa-mir-215, hsa-mir-219a-1, hsa-mir-2392, hsa-mir-23c, hsa-mir-2682, hsa-mir-26a-1, hsa-mir-2861,
hsa-mir-296, hsa-mir-298, hsa-mir-299, hsa-mir-30a, hsa-mir-30c-2, hsa-mir-3117, hsa-mir-3124, hsa-mir-3143, hsa-mir-3145, hsa-mir-3147, hsa-mir-3150b, hsa-mir-3159, hsa-mir-3166, hsa-mir-3167, hsa-mir-3170, hsa-mir-3174, hsa-mir-3178, hsa-mir-3179-2, hsa-mir-3179-3, hsa-mir-3180-1, hsa-mir-3180-2, hsa-mir-3180-3, hsa-mir-3180-4, hsa-mir-3180-5, hsa-mir-3182,
hsa-mir-3183, hsa-mir-3184, hsa-mir-3186, hsa-mir-3187, hsa-mir-3188, hsa-mir-3190, hsa-mir-3191, hsa-mir-3193, hsa-mir-3196, hsa-mir-3197, hsa-mir-3199-1, hsa-mir-3202-2, hsa-mir-320b-1, hsa-mir-323a, hsa-mir-329-1, hsa-mir-329-2, hsa-mir-330, hsa-mir-33b, hsa-mir-34a, hsa-mir-3529, hsa-mir-361, hsa-mir-3619, hsa-mir-3621, hsa-mir-3622b, hsa-mir-3648-1,
hsa-mir-3648-2, hsa-mir-3649, hsa-mir-3650, hsa-mir-3660, hsa-mir-3661, hsa-mir-3664, hsa-mir-3665, hsa-mir-3670-1, hsa-mir-3670-2, hsa-mir-3670-3, hsa-mir-3670-4, hsa-mir-3674, hsa-mir-3675, hsa-mir-3678, hsa-mir-3681, hsa-mir-3686, hsa-mir-3714, hsa-mir-378i, hsa-mir-379, hsa-mir-380, hsa-mir-3908, hsa-mir-3913-1, hsa-mir-3913-2, hsa-mir-3915, hsa-mir-3918,
hsa-mir-3919, hsa-mir-3921, hsa-mir-3925, hsa-mir-3927, hsa-mir-3928, hsa-mir-3934, hsa-mir-3945, hsa-mir-3960, hsa-mir-411, hsa-mir-4254, hsa-mir-4256, hsa-mir-4260, hsa-mir-4270, hsa-mir-4276, hsa-mir-4279, hsa-mir-4280, hsa-mir-4284, hsa-mir-4298, hsa-mir-4300, hsa-mir-4301, hsa-mir-4304, hsa-mir-4309, hsa-mir-4310, hsa-mir-4311, hsa-mir-4314,
hsa-mir-4316, hsa-mir-4317, hsa-mir-4318, hsa-mir-4322, hsa-mir-4325, hsa-mir-4330, hsa-mir-4420, hsa-mir-4425, hsa-mir-4430, hsa-mir-4433a, hsa-mir-4436b-1, hsa-mir-4437, hsa-mir-4442, hsa-mir-4446, hsa-mir-4462, hsa-mir-4464, hsa-mir-4465, hsa-mir-4468, hsa-mir-4477a, hsa-mir-4477b, hsa-mir-448, hsa-mir-4481, hsa-mir-4486, hsa-mir-4487, hsa-mir-4488,
hsa-mir-4492, hsa-mir-4496, hsa-mir-4497, hsa-mir-4501, hsa-mir-4505, hsa-mir-4507, hsa-mir-4508, hsa-mir-4513, hsa-mir-4514, hsa-mir-4515, hsa-mir-4516, hsa-mir-451a, hsa-mir-4520-2, hsa-mir-4522, hsa-mir-4524b, hsa-mir-4530, hsa-mir-4531, hsa-mir-4537, hsa-mir-4538, hsa-mir-4539, hsa-mir-4638, hsa-mir-4641, hsa-mir-4645, hsa-mir-4649, hsa-mir-4659b,
hsa-mir-4660, hsa-mir-4662b, hsa-mir-4664, hsa-mir-4665, hsa-mir-4669, hsa-mir-4672, hsa-mir-4674, hsa-mir-4678, hsa-mir-4680, hsa-mir-4692, hsa-mir-4698, hsa-mir-4701, hsa-mir-4704, hsa-mir-4708, hsa-mir-4710, hsa-mir-4712, hsa-mir-4726, hsa-mir-4731, hsa-mir-4732, hsa-mir-4733, hsa-mir-4734, hsa-mir-4736, hsa-mir-4737, hsa-mir-4743, hsa-mir-4746,
hsa-mir-4751, hsa-mir-4752, hsa-mir-4754, hsa-mir-4757, hsa-mir-4760, hsa-mir-4763, hsa-mir-4767, hsa-mir-4772, hsa-mir-4773-2, hsa-mir-4783, hsa-mir-4793, hsa-mir-4794, hsa-mir-4796, hsa-mir-4797, hsa-mir-4803, hsa-mir-492, hsa-mir-494, hsa-mir-495, hsa-mir-497, hsa-mir-5002, hsa-mir-5004, hsa-mir-5008, hsa-mir-505, hsa-mir-5087, hsa-mir-5093,
hsa-mir-5186, hsa-mir-5188, hsa-mir-5191, hsa-mir-5195, hsa-mir-5196, hsa-mir-543, hsa-mir-548ak, hsa-mir-548am, hsa-mir-548au, hsa-mir-548ay, hsa-mir-548d-2, hsa-mir-548f-3, hsa-mir-548f-5, hsa-mir-548h-2, hsa-mir-548h-3, hsa-mir-548h-5, hsa-mir-548o, hsa-mir-548u, hsa-mir-548x-2, hsa-mir-548z, hsa-mir-550b-1, hsa-mir-5571, hsa-mir-5579, hsa-mir-5580, hsa-mir-5583-1,
hsa-mir-5589, hsa-mir-559, hsa-mir-561, hsa-mir-563, hsa-mir-564, hsa-mir-568, hsa-mir-5680, hsa-mir-5681a, hsa-mir-5683, hsa-mir-5684, hsa-mir-5685, hsa-mir-5691, hsa-mir-5692b, hsa-mir-5692c-2, hsa-mir-5693, hsa-mir-5696, hsa-mir-5698, hsa-mir-5699, hsa-mir-5703, hsa-mir-5704, hsa-mir-5708, hsa-mir-572, hsa-mir-5787, hsa-mir-582, hsa-mir-584,
hsa-mir-596, hsa-mir-603, hsa-mir-604, hsa-mir-606, hsa-mir-6068, hsa-mir-6071, hsa-mir-6073, hsa-mir-6074, hsa-mir-6076, hsa-mir-6077, hsa-mir-6080, hsa-mir-6083, hsa-mir-6085, hsa-mir-6089-1, hsa-mir-6090, hsa-mir-6127, hsa-mir-6129, hsa-mir-6131, hsa-mir-6132, hsa-mir-617, hsa-mir-618, hsa-mir-634, hsa-mir-639, hsa-mir-642a, hsa-mir-642b,
hsa-mir-649, hsa-mir-650, hsa-mir-6505, hsa-mir-651, hsa-mir-6511a-2, hsa-mir-6529, hsa-mir-661, hsa-mir-663a, hsa-mir-663b, hsa-mir-670, hsa-mir-6716, hsa-mir-6722, hsa-mir-6724-1, hsa-mir-6724-2, hsa-mir-6724-3, hsa-mir-6724-4, hsa-mir-6730, hsa-mir-6736, hsa-mir-6737, hsa-mir-6756, hsa-mir-6757, hsa-mir-676, hsa-mir-6760, hsa-mir-6765, hsa-mir-6769b,
hsa-mir-6770-2, hsa-mir-6773, hsa-mir-6777, hsa-mir-6782, hsa-mir-6784, hsa-mir-6796, hsa-mir-6814, hsa-mir-6823, hsa-mir-6834, hsa-mir-6843, hsa-mir-6859-2, hsa-mir-6863, hsa-mir-6887, hsa-mir-6891, hsa-mir-7-2, hsa-mir-7-3, hsa-mir-708, hsa-mir-711, hsa-mir-7112, hsa-mir-7152, hsa-mir-7155, hsa-mir-7162, hsa-mir-718, hsa-mir-758, hsa-mir-759,
hsa-mir-764, hsa-mir-7704, hsa-mir-7845, hsa-mir-7846, hsa-mir-7849, hsa-mir-7852, hsa-mir-7973-2, hsa-mir-8052, hsa-mir-8057, hsa-mir-8058, hsa-mir-8065, hsa-mir-8067, hsa-mir-8078, hsa-mir-8083, hsa-mir-8084, hsa-mir-8089, hsa-mir-8485, hsa-mir-874, hsa-mir-9-1, hsa-mir-9-2, hsa-mir-9-3, hsa-mir-938, hsa-mir-944, hsa-mir-9500, hsa-mir-9851,
hsa-mir-9898, hsa-mir-9899, hsa-mir-9901, hsa-mir-9902-2, hsa-mir-9903, hsa-mir-9983, hsa-mir-9986

Level 2: binding at a promoter supported by high-throughput data (836):
hsa-let-7a-1, hsa-let-7a-2, hsa-let-7d, hsa-let-7e, hsa-let-7f-1, hsa-let-7f-2, hsa-let-7g, hsa-let-7i, hsa-mir-100, hsa-mir-101-1, hsa-mir-101-2, hsa-mir-103a-1, hsa-mir-103a-2, hsa-mir-106b, hsa-mir-107, hsa-mir-1178, hsa-mir-1180, hsa-mir-1181, hsa-mir-1182, hsa-mir-1183, hsa-mir-1200, hsa-mir-1203, hsa-mir-1204, hsa-mir-1224, hsa-mir-1226,
hsa-mir-1227, hsa-mir-1229, hsa-mir-1231, hsa-mir-1233-1, hsa-mir-1233-2, hsa-mir-1236, hsa-mir-1237, hsa-mir-1238, hsa-mir-1243, hsa-mir-1244-1, hsa-mir-1248, hsa-mir-1249, hsa-mir-1252, hsa-mir-1253, hsa-mir-1254-1, hsa-mir-1255a, hsa-mir-1255b-2, hsa-mir-1258, hsa-mir-125a, hsa-mir-1266, hsa-mir-1268b, hsa-mir-1273a, hsa-mir-1273c, hsa-mir-1273d, hsa-mir-1273f,
hsa-mir-1273g, hsa-mir-1273h, hsa-mir-1276, hsa-mir-1277, hsa-mir-1278, hsa-mir-128-1, hsa-mir-1281, hsa-mir-1284, hsa-mir-1285-1, hsa-mir-1288, hsa-mir-1289-1, hsa-mir-1290, hsa-mir-1291, hsa-mir-1292, hsa-mir-1293, hsa-mir-1294, hsa-mir-1296, hsa-mir-1302-11, hsa-mir-1302-4, hsa-mir-1302-5, hsa-mir-1303, hsa-mir-1304, hsa-mir-1306, hsa-mir-1307, hsa-mir-130b,
hsa-mir-1322, hsa-mir-1343, hsa-mir-135b, hsa-mir-140, hsa-mir-142, hsa-mir-146a, hsa-mir-147b, hsa-mir-148b, hsa-mir-150, hsa-mir-151a, hsa-mir-152, hsa-mir-1537, hsa-mir-1539, hsa-mir-155, hsa-mir-15a, hsa-mir-16-1, hsa-mir-17, hsa-mir-181a-1, hsa-mir-181b-1, hsa-mir-1825, hsa-mir-185, hsa-mir-186, hsa-mir-187, hsa-mir-188, hsa-mir-18a,
hsa-mir-1908, hsa-mir-1909, hsa-mir-191, hsa-mir-1910, hsa-mir-1913, hsa-mir-1914, hsa-mir-193a, hsa-mir-196a-2, hsa-mir-1976, hsa-mir-199b, hsa-mir-19a, hsa-mir-19b-1, hsa-mir-20a, hsa-mir-21, hsa-mir-210, hsa-mir-2110, hsa-mir-216b, hsa-mir-218-1, hsa-mir-218-2, hsa-mir-22, hsa-mir-223, hsa-mir-224, hsa-mir-2276, hsa-mir-2277, hsa-mir-2278,
hsa-mir-2355, hsa-mir-23a, hsa-mir-23b, hsa-mir-24-1, hsa-mir-24-2, hsa-mir-2467, hsa-mir-25, hsa-mir-26a-2, hsa-mir-26b, hsa-mir-27a, hsa-mir-27b, hsa-mir-28, hsa-mir-2909, hsa-mir-29a, hsa-mir-29b-1, hsa-mir-29b-2, hsa-mir-29c, hsa-mir-301a, hsa-mir-301b, hsa-mir-3064, hsa-mir-30b, hsa-mir-30c-1, hsa-mir-30d, hsa-mir-30e, hsa-mir-31,
hsa-mir-3115, hsa-mir-3116-1, hsa-mir-3120, hsa-mir-3121, hsa-mir-3122, hsa-mir-3125, hsa-mir-3127, hsa-mir-3128, hsa-mir-3130-2, hsa-mir-3132, hsa-mir-3133, hsa-mir-3134, hsa-mir-3135a, hsa-mir-3136, hsa-mir-3137, hsa-mir-3138, hsa-mir-3139, hsa-mir-3140, hsa-mir-3142, hsa-mir-3146, hsa-mir-3150a, hsa-mir-3151, hsa-mir-3153, hsa-mir-3154, hsa-mir-3155a,
hsa-mir-3157, hsa-mir-3160-1, hsa-mir-3162, hsa-mir-3163, hsa-mir-3164, hsa-mir-3165, hsa-mir-3171, hsa-mir-3173, hsa-mir-3175, hsa-mir-3176, hsa-mir-3177, hsa-mir-3179-1, hsa-mir-3179-4, hsa-mir-3181, hsa-mir-3192, hsa-mir-3194, hsa-mir-3198-1, hsa-mir-3198-2, hsa-mir-3199-2, hsa-mir-32, hsa-mir-3200, hsa-mir-3202-1, hsa-mir-320a, hsa-mir-320b-2, hsa-mir-320e,
hsa-mir-324, hsa-mir-326, hsa-mir-335, hsa-mir-339, hsa-mir-33a, hsa-mir-340, hsa-mir-342, hsa-mir-345, hsa-mir-346, hsa-mir-34b, hsa-mir-34c, hsa-mir-3605, hsa-mir-3607, hsa-mir-3609, hsa-mir-3610, hsa-mir-3611, hsa-mir-3613, hsa-mir-3614, hsa-mir-3615, hsa-mir-3616, hsa-mir-3618, hsa-mir-362, hsa-mir-3620, hsa-mir-3651, hsa-mir-3652,
hsa-mir-3653, hsa-mir-3654, hsa-mir-3655, hsa-mir-3656, hsa-mir-3657, hsa-mir-3658, hsa-mir-365b, hsa-mir-3662, hsa-mir-3666, hsa-mir-3667, hsa-mir-3671, hsa-mir-3677, hsa-mir-3679, hsa-mir-3680-1, hsa-mir-3680-2, hsa-mir-3682, hsa-mir-3684, hsa-mir-3688-2, hsa-mir-3690-1, hsa-mir-3691, hsa-mir-3692, hsa-mir-378a, hsa-mir-378d-2, hsa-mir-378e, hsa-mir-378g,
hsa-mir-3907, hsa-mir-3909, hsa-mir-3910-2, hsa-mir-3912, hsa-mir-3916, hsa-mir-3917, hsa-mir-3920, hsa-mir-3922, hsa-mir-3926-1, hsa-mir-3929, hsa-mir-3936, hsa-mir-3938, hsa-mir-3939, hsa-mir-3940, hsa-mir-3941, hsa-mir-3942, hsa-mir-3943, hsa-mir-3944, hsa-mir-3973, hsa-mir-3975, hsa-mir-3978, hsa-mir-423, hsa-mir-424, hsa-mir-425, hsa-mir-4257,
hsa-mir-4258, hsa-mir-4259, hsa-mir-4263, hsa-mir-4274, hsa-mir-4281, hsa-mir-4285, hsa-mir-4287, hsa-mir-4292, hsa-mir-4295, hsa-mir-4296, hsa-mir-4306, hsa-mir-4308, hsa-mir-4312, hsa-mir-4315-1, hsa-mir-4315-2, hsa-mir-4323, hsa-mir-4324, hsa-mir-4326, hsa-mir-4329, hsa-mir-4422, hsa-mir-4423, hsa-mir-4424, hsa-mir-4427, hsa-mir-4428, hsa-mir-4432,
hsa-mir-4434, hsa-mir-4435-1, hsa-mir-4435-2, hsa-mir-4436b-2, hsa-mir-4438, hsa-mir-4439, hsa-mir-4440, hsa-mir-4441, hsa-mir-4444-1, hsa-mir-4445, hsa-mir-4448, hsa-mir-4449, hsa-mir-4451, hsa-mir-4452, hsa-mir-4453, hsa-mir-4457, hsa-mir-4458, hsa-mir-4459, hsa-mir-4461, hsa-mir-4467, hsa-mir-4469, hsa-mir-4470, hsa-mir-4473, hsa-mir-4474, hsa-mir-4476,
hsa-mir-4479, hsa-mir-4480, hsa-mir-4482, hsa-mir-4485, hsa-mir-4489, hsa-mir-4498, hsa-mir-4499, hsa-mir-449a, hsa-mir-449b, hsa-mir-449c, hsa-mir-4500, hsa-mir-4503, hsa-mir-4504, hsa-mir-4506, hsa-mir-450a-1, hsa-mir-450a-2, hsa-mir-450b, hsa-mir-4511, hsa-mir-4512, hsa-mir-4517, hsa-mir-4518, hsa-mir-4519, hsa-mir-452, hsa-mir-4523, hsa-mir-4525,
hsa-mir-4526, hsa-mir-4533, hsa-mir-4534, hsa-mir-454, hsa-mir-4540, hsa-mir-4632, hsa-mir-4633, hsa-mir-4634, hsa-mir-4635, hsa-mir-4637, hsa-mir-4639, hsa-mir-4640, hsa-mir-4642, hsa-mir-4644, hsa-mir-4646, hsa-mir-4647, hsa-mir-4648, hsa-mir-4651, hsa-mir-4653, hsa-mir-4654, hsa-mir-4655, hsa-mir-4657, hsa-mir-4658, hsa-mir-4659a, hsa-mir-4663,
hsa-mir-4666a, hsa-mir-4667, hsa-mir-4668, hsa-mir-4671, hsa-mir-4673, hsa-mir-4676, hsa-mir-4677, hsa-mir-4681, hsa-mir-4684, hsa-mir-4685, hsa-mir-4687, hsa-mir-4688, hsa-mir-4690, hsa-mir-4691, hsa-mir-4695, hsa-mir-4696, hsa-mir-4699, hsa-mir-4700, hsa-mir-4706, hsa-mir-4707, hsa-mir-4709, hsa-mir-4714, hsa-mir-4715, hsa-mir-4720, hsa-mir-4721,
hsa-mir-4722, hsa-mir-4723, hsa-mir-4725, hsa-mir-4727, hsa-mir-4728, hsa-mir-4729, hsa-mir-4730, hsa-mir-4738, hsa-mir-4741, hsa-mir-4742, hsa-mir-4744, hsa-mir-4745, hsa-mir-4747, hsa-mir-4748, hsa-mir-4749, hsa-mir-4750, hsa-mir-4753, hsa-mir-4755, hsa-mir-4758, hsa-mir-4761, hsa-mir-4762, hsa-mir-4764, hsa-mir-4765, hsa-mir-4766, hsa-mir-4769,
hsa-mir-4771-2, hsa-mir-4773-1, hsa-mir-4774, hsa-mir-4775, hsa-mir-4777, hsa-mir-4779, hsa-mir-4781, hsa-mir-4782, hsa-mir-4784, hsa-mir-4786, hsa-mir-4787, hsa-mir-4795, hsa-mir-4798, hsa-mir-4799, hsa-mir-4800, hsa-mir-4804, hsa-mir-484, hsa-mir-486-1, hsa-mir-488, hsa-mir-489, hsa-mir-491, hsa-mir-4999, hsa-mir-499a, hsa-mir-5000, hsa-mir-5001,
hsa-mir-5003, hsa-mir-5006, hsa-mir-5009, hsa-mir-500a, hsa-mir-500b, hsa-mir-501, hsa-mir-5010, hsa-mir-502, hsa-mir-503, hsa-mir-5047, hsa-mir-5088, hsa-mir-5089, hsa-mir-5090, hsa-mir-5091, hsa-mir-5094, hsa-mir-5095, hsa-mir-5096, hsa-mir-5187, hsa-mir-5190, hsa-mir-5192, hsa-mir-5194, hsa-mir-532, hsa-mir-542, hsa-mir-544b, hsa-mir-548a-3,
hsa-mir-548aa-2, hsa-mir-548ac, hsa-mir-548ag-2, hsa-mir-548al, hsa-mir-548an, hsa-mir-548ao, hsa-mir-548aq, hsa-mir-548ar, hsa-mir-548as, hsa-mir-548at, hsa-mir-548aw, hsa-mir-548ax, hsa-mir-548b, hsa-mir-548bb, hsa-mir-548c, hsa-mir-548d-1, hsa-mir-548e, hsa-mir-548j, hsa-mir-548k, hsa-mir-548l, hsa-mir-548n, hsa-mir-548o-2, hsa-mir-548s, hsa-mir-548t, hsa-mir-548v,
hsa-mir-550a-1, hsa-mir-550a-2, hsa-mir-550a-3, hsa-mir-550b-2, hsa-mir-551a, hsa-mir-551b, hsa-mir-553, hsa-mir-554, hsa-mir-555, hsa-mir-556, hsa-mir-5572, hsa-mir-558, hsa-mir-5581, hsa-mir-5582, hsa-mir-5584, hsa-mir-5585, hsa-mir-5586, hsa-mir-5587, hsa-mir-5588, hsa-mir-562, hsa-mir-566, hsa-mir-567, hsa-mir-5682, hsa-mir-5687, hsa-mir-5688,
hsa-mir-569, hsa-mir-5690, hsa-mir-5695, hsa-mir-5697, hsa-mir-5702, hsa-mir-5706, hsa-mir-571, hsa-mir-574, hsa-mir-575, hsa-mir-576, hsa-mir-577, hsa-mir-578, hsa-mir-579, hsa-mir-580, hsa-mir-581, hsa-mir-583, hsa-mir-585, hsa-mir-586, hsa-mir-588, hsa-mir-589, hsa-mir-590, hsa-mir-591, hsa-mir-593, hsa-mir-597, hsa-mir-598,
hsa-mir-599, hsa-mir-600, hsa-mir-601, hsa-mir-605, hsa-mir-607, hsa-mir-6070, hsa-mir-6075, hsa-mir-6079, hsa-mir-608, hsa-mir-6081, hsa-mir-6084, hsa-mir-6086, hsa-mir-609, hsa-mir-611, hsa-mir-612, hsa-mir-6124, hsa-mir-6125, hsa-mir-613, hsa-mir-6133, hsa-mir-616, hsa-mir-6165, hsa-mir-619, hsa-mir-620, hsa-mir-621, hsa-mir-623,
hsa-mir-624, hsa-mir-625, hsa-mir-626, hsa-mir-628, hsa-mir-629, hsa-mir-630, hsa-mir-632, hsa-mir-635, hsa-mir-636, hsa-mir-637, hsa-mir-638, hsa-mir-640, hsa-mir-641, hsa-mir-643, hsa-mir-644a, hsa-mir-646, hsa-mir-647, hsa-mir-648, hsa-mir-6501, hsa-mir-6502, hsa-mir-6504, hsa-mir-6506, hsa-mir-6508, hsa-mir-6509, hsa-mir-6511a-1,
hsa-mir-6511b-1, hsa-mir-6511b-2, hsa-mir-6512, hsa-mir-6513, hsa-mir-6514, hsa-mir-6515, hsa-mir-6516, hsa-mir-652, hsa-mir-653, hsa-mir-658, hsa-mir-659, hsa-mir-660, hsa-mir-664a, hsa-mir-664b, hsa-mir-671, hsa-mir-6717, hsa-mir-6718, hsa-mir-6719, hsa-mir-6721, hsa-mir-6723, hsa-mir-6726, hsa-mir-6727, hsa-mir-6728, hsa-mir-6729, hsa-mir-6731,
hsa-mir-6732, hsa-mir-6733, hsa-mir-6734, hsa-mir-6735, hsa-mir-6738, hsa-mir-6739, hsa-mir-6740, hsa-mir-6741, hsa-mir-6742, hsa-mir-6743, hsa-mir-6745, hsa-mir-6746, hsa-mir-6747, hsa-mir-6748, hsa-mir-6749, hsa-mir-6750, hsa-mir-6751, hsa-mir-6752, hsa-mir-6753, hsa-mir-6754, hsa-mir-6755, hsa-mir-6758, hsa-mir-6759, hsa-mir-6761, hsa-mir-6762,
hsa-mir-6763, hsa-mir-6764, hsa-mir-6766, hsa-mir-6767, hsa-mir-6768, hsa-mir-6769a, hsa-mir-6770-1, hsa-mir-6770-3, hsa-mir-6771, hsa-mir-6772, hsa-mir-6774, hsa-mir-6775, hsa-mir-6776, hsa-mir-6778, hsa-mir-6779, hsa-mir-6780a, hsa-mir-6780b, hsa-mir-6781, hsa-mir-6783, hsa-mir-6785, hsa-mir-6786, hsa-mir-6787, hsa-mir-6789, hsa-mir-6790, hsa-mir-6791,
hsa-mir-6793, hsa-mir-6794, hsa-mir-6797, hsa-mir-6798, hsa-mir-6799, hsa-mir-6800, hsa-mir-6801, hsa-mir-6802, hsa-mir-6803, hsa-mir-6804, hsa-mir-6805, hsa-mir-6806, hsa-mir-6807, hsa-mir-6808, hsa-mir-6810, hsa-mir-6811, hsa-mir-6812, hsa-mir-6813, hsa-mir-6816, hsa-mir-6817, hsa-mir-6818, hsa-mir-6819, hsa-mir-6820, hsa-mir-6821, hsa-mir-6822,
hsa-mir-6824, hsa-mir-6825, hsa-mir-6826, hsa-mir-6827, hsa-mir-6828, hsa-mir-6829, hsa-mir-6830, hsa-mir-6831, hsa-mir-6832, hsa-mir-6833, hsa-mir-6835, hsa-mir-6836, hsa-mir-6837, hsa-mir-6838, hsa-mir-6840, hsa-mir-6842, hsa-mir-6844, hsa-mir-6845, hsa-mir-6846, hsa-mir-6847, hsa-mir-6848, hsa-mir-6849, hsa-mir-6850, hsa-mir-6851, hsa-mir-6852,
hsa-mir-6853, hsa-mir-6854, hsa-mir-6855, hsa-mir-6856, hsa-mir-6857, hsa-mir-6858, hsa-mir-6859-1, hsa-mir-6859-3, hsa-mir-6861, hsa-mir-6862-1, hsa-mir-6862-2, hsa-mir-6864, hsa-mir-6865, hsa-mir-6866, hsa-mir-6867, hsa-mir-6868, hsa-mir-6869, hsa-mir-6870, hsa-mir-6871, hsa-mir-6873, hsa-mir-6874, hsa-mir-6875, hsa-mir-6876, hsa-mir-6877, hsa-mir-6878,
hsa-mir-6879, hsa-mir-6880, hsa-mir-6881, hsa-mir-6882, hsa-mir-6883, hsa-mir-6884, hsa-mir-6885, hsa-mir-6886, hsa-mir-6888, hsa-mir-6889, hsa-mir-6892, hsa-mir-6893, hsa-mir-6894, hsa-mir-6895, hsa-mir-7-1, hsa-mir-7106, hsa-mir-7107, hsa-mir-7108, hsa-mir-7109, hsa-mir-7110, hsa-mir-7111, hsa-mir-7113, hsa-mir-7114, hsa-mir-7150, hsa-mir-7159,
hsa-mir-7160, hsa-mir-7161, hsa-mir-744, hsa-mir-760, hsa-mir-761, hsa-mir-762, hsa-mir-765, hsa-mir-766, hsa-mir-769, hsa-mir-7703, hsa-mir-7705, hsa-mir-7706, hsa-mir-7843, hsa-mir-7844, hsa-mir-7847, hsa-mir-7848, hsa-mir-7850, hsa-mir-7851, hsa-mir-7853, hsa-mir-7854, hsa-mir-7855, hsa-mir-7856, hsa-mir-7974, hsa-mir-7976, hsa-mir-7978,
hsa-mir-8055, hsa-mir-8063, hsa-mir-8064, hsa-mir-8066, hsa-mir-8072, hsa-mir-8075, hsa-mir-8076, hsa-mir-8077, hsa-mir-8082, hsa-mir-8085, hsa-mir-8086, hsa-mir-873, hsa-mir-875, hsa-mir-876, hsa-mir-877, hsa-mir-885, hsa-mir-887, hsa-mir-921, hsa-mir-922, hsa-mir-92a-1, hsa-mir-92b, hsa-mir-93, hsa-mir-933, hsa-mir-937, hsa-mir-939,
hsa-mir-940, hsa-mir-941-1, hsa-mir-941-2, hsa-mir-941-3, hsa-mir-941-4, hsa-mir-941-5, hsa-mir-942, hsa-mir-943, hsa-mir-95, hsa-mir-98, hsa-mir-99b
